Organism: Homo sapiens
Source: GTRD 20.06
Method: at least one ChIP-seq meta-cluster of the factor in the promoter, -1000 to +100 bp from the transcription start site

Bound genes (39):
- ENSG00000250061
- RNU11 (RNA, U11 small nuclear)
- SYPL1P1 (synaptophysin like 1 pseudogene 1)
- CCNG1 (cyclin G1)
- TSPOAP1-AS1 (TSPOAP1, SUPT4H1 and RNF43 antisense RNA 1)
- LOC124900246 (small nucleolar RNA SNORA40)
- HHEX (hematopoietically expressed homeobox)
- HOXB7 (homeobox B7)
- PRR5L (proline rich 5 like)
- PIK3R1 (phosphoinositide-3-kinase regulatory subunit 1)
- LOC105376350 (uncharacterized LOC105376350)
- P2RY10 (P2Y receptor family member 10)
- ENSG00000259953
- AC103702.1
- SNORD118 (small nucleolar RNA, C/D box 118)
- NUDT8 (nudix hydrolase 8)
- CPXM1 (carboxypeptidase X, M14 family member 1)
- MIR3142HG (MIR3142 host gene)
- PTK2 (protein tyrosine kinase 2)
- CRPPA-AS1 (CRPPA antisense RNA 1)
- ANK2 (ankyrin 2)
- SDE2 (spliceosome associated SDE2)
- ENSG00000265118
- FSTL3 (follistatin like 3)
- ITGA4 (integrin subunit alpha 4)
- TSPOAP1 (TSPO associated protein 1)
- ENSG00000259003
- IGLL1 (immunoglobulin lambda like polypeptide 1)
- AL360012.1
- ENSG00000280187
- HEMGN (hemogen)
- TBPL1 (TATA-box binding protein like 1)
- GARNL3 (GTPase activating Rap/RanGAP domain like 3)
- IRF2BP2 (interferon regulatory factor 2 binding protein 2)
- CFB (complement factor B)
- PCED1B (PC-esterase domain containing 1B)
- AL158211.3
- ENSG00000214145
- RNU4-1 (RNA, U4 small nuclear 1)

Factor: XPO1 (exportin 1)
